# very long-chain fatty acid metabolic process

Organism: Candida tropicalis MYA-3404
Source: Gene Ontology annotations
Aspect: biological process
Evidence codes: IEA electronic annotation

The chemical reactions and pathways involving a very long-chain fatty acid. A very long-chain fatty acid has an aliphatic tail containing more than 22 carbons.

Genes annotated directly (1):
- CTRG_04406 (trans-2-enoyl-CoA reductase (NADPH)): acts upstream of or within, IEA

Identifier: GO:0000038
Synonyms: very long chain fatty acid metabolic process; very-long-chain fatty acid metabolic process; very-long-chain fatty acid metabolism
Parent terms: is a fatty acid metabolic process
